# MP:0000434 megacephaly

Organism: Mus musculus
Source: Enrichr library MGI Mammalian Phenotype 2017
Set type: genes associated with a phenotype

Genes (14):
Tmco1 Pten Hsd17b2 Csk Lama5 Socs7 Adgra2 Nell1 Nfix Aspa Smarca1 Hydin Slc6a4 Fgfr3
